# molybdenum cofactor sulfurtransferase activity

Organism: Dictyostelium discoideum
Source: Gene Ontology annotations
Aspect: molecular function
Evidence codes: IBA biological aspect of ancestor; IEA electronic annotation; ISS sequence or structural similarity

Catalysis of the reaction: AH2 + L-cysteine + Mo-molybdopterin = A + H2O + L-alanine + thio-Mo-molybdopterin.

Genes annotated directly (1):
- mocos (molybdenum cofactor sulfurase): enables, IEA; ISS; IBA

Identifier: GO:0008265
Synonyms: Mo-molybdopterin cofactor sulfurase activity; Mo-molybdopterin cofactor sulphurase activity; molybdopterin cofactor sulfurase activity; molybdopterin synthase sulfurylase activity
Parent terms: is a sulfurtransferase activity
